Short rib-polydactyly syndrome, Saldino-Noonan type
Homo sapiens, Orphanet rare diseases and associated genes

A rare ciliopathy with major skeletal involvement characterized by short ribs with an extremely narrow thorax, very short limbs, absent or very small fibulae, severe metaphyseal dysplasia of tubular bones, post-axial polydactyly, and defective ossification in the calvaria, vertebrae, pelvis, and bones of the hands and feet. Congenital anomalies of multiple other organs have also been described, such as polycystic kidneys, transposition of the great vessels, and atretic lesions of the gastrointestinal and genitourinary tract. Hydrops fetalis may be observed at an early gestational age.

Identifier: ORPHA:93270
Parent terms: is a Syndromic anorectal malformation; is a Short rib-polydactyly syndrome

Associated genes (1):
- DYNC2H1 (dynein cytoplasmic 2 heavy chain 1): disease-causing germline mutation(s), PMID:27925158
